Organism: Mus musculus
Source: miEAA, NPInter mature

microRNAs (22):
- mmu-miR-106b-3p
- mmu-miR-682
- mmu-miR-294-3p
- mmu-miR-20b-3p
- mmu-miR-20a-3p
- mmu-miR-302d-3p
- mmu-miR-30e-3p
- mmu-miR-6383
- mmu-miR-30d-5p
- mmu-miR-302b-3p
- mmu-miR-384-3p
- mmu-miR-17-3p
- mmu-miR-106a-5p
- mmu-miR-291a-3p
- mmu-miR-30c-2-3p
- mmu-miR-295-3p
- mmu-miR-302a-3p
- mmu-miR-93-3p
- mmu-miR-421-3p
- mmu-miR-30b-3p
- mmu-miR-30a-3p
- mmu-miR-302c-3p

microRNA set: Plxna1
